# R2TP complex

Organism: Homo sapiens
Source: Harmonizome dataset CM4AI U2OS Cell Map Protein Localization Assemblies
Set type: biological term
Association: protein-biological term associations from integrated AP-MS interactions and IF imaging
Measurement: association by data aggregation

A highly conserved protein complex comprised of two ATP-dependent DNA helicases (Rvb1p and Rvb2p in yeast, Pontin52 and Reptin52 in humans), Pih1p in yeast or PIH1D1 in humans, and Tah1 in yeast or RPAP3 in humans. The complex associates with Hsp90 and is thought to have a role in assembly of large protein or protein/nucleic acid complexes. In this role it is involved in multiple processes such as box C/D snoRNP biogenesis, phosphatidylinositol-3 kinase-related protein kinase (PIKK) signaling, RNA polymerase II assembly, and others. (Gene Ontology, GO_0097255)

Genes (5):
- ACTR6 (actin related protein 6)
- INTS10 (integrator complex subunit 10)
- PIH1D1 (PIH1 domain containing 1)
- RPAP3 (RNA polymerase II associated protein 3)
- RUVBL2 (RuvB like AAA ATPase 2)
